Organism: Schizosaccharomyces pombe
Source: PomBase single-locus phenotype annotations

Genes whose perturbation gives this phenotype (1):
- cut14 (condensin complex SMC subunit Smc2): cut14-208 (amino_acid_mutation, Not assayed or wild type, Chromatin immunoprecipitation experiment) PMID:25847133

Phenotype: decreased chromatin binding at heat-shock-inducible genes during cellular response to heat shock
A molecular function phenotype in which occurrence of chromatin binding by a gene product (usually a protein) is decreased when the cell is subject to heat shock, at specific genes that are transcriptionally up-regulated during the heat shock.
Identifier: FYPO:0004876
Synonyms: decreased chromatin binding at heat shock inducible genes during cellular response to heat shock; reduced chromatin binding at heat-shock-inducible genes during cellular response to heat shock
Parent terms: is a decreased chromatin binding
